Organism: Rattus norvegicus
Source: miEAA, miRWalk GO mature

microRNAs (4):
- rno-miR-293-5p
- rno-miR-29c-3p
- rno-miR-338-3p
- rno-miR-21-5p

microRNA set: GO0051693 actin filament capping
